GO term: TRIF-dependent toll-like receptor signaling pathway
Species: Rattus norvegicus
Database: Gene Ontology annotations
Description: The series of molecular signals initiated by a ligand binding to a toll-like receptor where the TRIF adaptor mediates transduction of the signal. Toll-like receptors directly bind pattern motifs from a variety of microbial sources to initiate an innate immune response.
Identifier: GO:0035666
Synonyms: Toll/IL-1 receptor (TIR) domain-containing adaptor-dependent TLR signaling pathway; TRIF-dependent TLR signaling pathway; TRIF-dependent toll-like receptor signalling pathway
Parent terms: is a MyD88-independent toll-like receptor signaling pathway
Aspect: biological process
Evidence codes: IBA biological aspect of ancestor; IEA electronic annotation; ISO sequence orthology; ISS sequence or structural similarity

Genes annotated directly (7):
- Cd274 (CD274 molecule): involved in, ISO
- Cd300lf (Cd300 molecule-like family member F): involved in, ISS; ISO
- Irf3 (interferon regulatory factor 3): involved in, IEA; ISO
- Ticam1 (TIR domain containing adaptor molecule 1): involved in, IEA; ISO
- Ticam2 (TIR domain containing adaptor molecule 2): involved in, IEA; IBA
- Tlr4 (toll-like receptor 4): involved in, ISO
- Tlr6 (toll-like receptor 6): involved in, IEA; ISO
